# ZNF404 (zinc finger protein 404)

Organism: Homo sapiens
Source: ChEA3, Enrichr query co-occurrence library
Content: the 300 genes that most often appear with the factor in gene lists submitted for enrichment analysis

Co-occurring genes (299):
EGR1, SMIM29, CADPS2, TXNIP, HOOK2, BHLHE40, CPA4, PCDHB16, FOS, DLEC1, CXCL10, ARHGAP42, NCOA3, ZNF285, ZNF493, SLC7A11, CXCL8, COLEC11, ARRDC3, ZNF610, SYTL2, VCAN, ABCB1, ZNF117, ZNF528,
FN1, DDIT4, PDPK1, LRIG1, SERPINB8, IFI44L, CCN2, ZNF83, HOOK1, JUN, FOSB, DUSP5, PXDN, MLF2, IFIT1, HHAT, ARRDC4, SGK1, CCL2, PAG1, H2AC6, RGS2, ZNF571, DUSP6, ZNF585A,
THBS1, AURKB, EGLN3, NR4A2, IFI44, FGFR1, GBP3, ERRFI1, VSIG2, ZFP82, IGFBP3, BCL6, SGK3, ADAMTS1, FZD9, ELOVL7, SERPINI1, NAPEPLD, SESN3, ZNF347, GPNMB, ID3, SPOCK1, TP53INP1, FMO4,
SLC2A3, SEMA3C, CLGN, ID2, ZNF585B, GBP2, LPAR1, MT2A, CITED2, SLFN5, IL7R, ANXA1, SERPINE2, ZNF415, DHRS3, DEPP1, ZNF667, SLC46A3, PCDH9, ZNF615, ZNF606, IL32, RIGI, SSPN, DDX60,
DUSP4, HMOX1, NFKBIZ, ZNF223, ZNF470, PTX3, ABCA1, TENT5A, CYP1B1, CEMIP2, ZNF302, CREBRF, CPAMD8, TFPI2, NREP, IER3, ZNF577, PMEPA1, SLC40A1, PLAG1, CCDC146, SOCS2, LAMP3, GADD45B, EDN1,
KLHL24, MT1X, CDKN1A, GDF15, KIT, DDR2, HECA, SESN1, TMEM45A, ZNF540, IFI6, SOX9, AKR1C3, ZNF91, ZNF471, PTGS2, CYBRD1, NEXN, SLC1A3, NDRG1, ATOSA, KLF4, HERC5, CLDN1, ZNF570,
PHLDA1, OSER1, ZNF226, SERPINE1, BMP2, H2BC21, ZNF260, ADM, AKAP12, C3, COLEC12, COL5A1, SLC16A6, TGFBI, PLK2, RETREG1, LIFR, S1PR1, CCN1, LGALS12, GRAMD2B, ZNF221, ATF3, PDK4, NT5E,
PGF, RBM24, GHR, ZNF420, TRIM22, LURAP1L, ZNF439, RDH10, CCL20, CNTN1, CFAP44, ANGPTL4, IFIT3, RSRP1, ZNF345, CFH, GEM, ZMAT1, PKIB, TRIB2, IFIT2, ZNF441, NIBAN1, GJA1, ENC1,
H2BC5, SAMD9, BIRC3, NRCAM, GPR137B, NEURL1, STARD4, EPHA4, ASNS, MTUS1, PIK3IP1, HBEGF, LGALSL, JUNB, NEGR1, MEST, HSPA1A, NEAT1, VLDLR, PDE4DIP, TENT5C, CADM1, TMEM158, ZNF155, SERPINB2,
BHLHE41, PKN1, GLIPR1, ADAMTS6, ZNF284, ZNF608, ZNF569, AHNAK2, CYP21A2, CA2, BCHE, GBP1, SAMD9L, PODXL, SLC7A5, UACA, VEGFA, PMAIP1, PRUNE2, ZNF772, TNS1, ID1, FOSL2, KCNN4, ZNF711,
LRRN3, STC1, CEBPD, PPP1R3C, ZNF283, ZNF880, ARL4C, PLPPR3, IGFBP7, CCND1, EGR2, XAF1, CLU, ADD3, TP53INP2, NPTX2, TIMP1, PROS1, DUSP12, QPCT, PTP4A3, PAQR8, PIGU, GASK1B, PDE4B,
NR4A3, TINAGL1, GNAI1, EDIL3, AMIGO2, ZNF234, IQGAP2, TGM2, CTSK, ANTXR2, EMP1, ZFP14, LOX, PLAAT4, ZNF600, ITM2C, MME, OMA1, ANKRD1, ZNF222, CD55, FHL2, ITGA6, LXN
